Organism: Homo sapiens
Source: Enrichr library GO Biological Process 2026
Set type: genes annotated to a Gene Ontology biological process
Resource: http://www.geneontology.org/

Genes (15):
- CTPS2 (CTP synthase 2)
- DCK (deoxycytidine kinase)
- DCTD (dCMP deaminase)
- ENPP3 (ectonucleotide pyrophosphatase/phosphodiesterase 3)
- FHIT (fragile histidine triad diadenosine triphosphatase)
- GUK1 (guanylate kinase 1)
- ME1 (malic enzyme 1)
- NAXE (NAD(P)HX epimerase)
- NME6 (NME/NM23 nucleoside diphosphate kinase 6)
- NMNAT1 (nicotinamide nucleotide adenylyltransferase 1)
- NMNAT2 (nicotinamide nucleotide adenylyltransferase 2)
- NMNAT3 (nicotinamide nucleotide adenylyltransferase 3)
- NUDT5 (nudix hydrolase 5)
- PNP (purine nucleoside phosphorylase)
- REXO2 (RNA exonuclease 2)

Gene list: Nucleotide Metabolic Process (GO:0009117)
